decreased eye pigmentation
Mus musculus (genes given as human orthologs), Harmonizome dataset MPO Gene-Phenotype Associations

the eye has less pigmentation than normal with a possible range of color from dark red, somewhat reduced in pigment, to pink, typical of albinism or ocular albinism (Mammalian Phenotype Ontology, MP_0005172)

Link: http://www.informatics.jax.org/searches/Phat.cgi?id=MP:0005172
Set type: phenotype
Association: gene-phenotype associations from phenotyping studies of knockout mice
Measurement: association by various assays depending on phenotype

Genes (19):
- AP3B1 (adaptor related protein complex 3 subunit beta 1)
- AP3D1 (adaptor related protein complex 3 subunit delta 1)
- BLOC1S4 (biogenesis of lysosomal organelles complex 1 subunit 4)
- BLOC1S6 (biogenesis of lysosomal organelles complex 1 subunit 6)
- DTNBP1 (dystrobrevin binding protein 1)
- HPS1 (HPS1 biogenesis of lysosomal organelles complex 3 subunit 1)
- HPS5 (HPS5 biogenesis of lysosomal organelles complex 2 subunit 2)
- HPS6 (HPS6 biogenesis of lysosomal organelles complex 2 subunit 3)
- LYST (lysosomal trafficking regulator)
- MITF (melanocyte inducing transcription factor)
- NF1 (neurofibromin 1)
- OCA2 (OCA2 melanosomal transmembrane protein)
- PAX6 (paired box 6)
- RAB38 (RAB38, member RAS oncogene family)
- SEMA4A (semaphorin 4A)
- SLC45A2 (solute carrier family 45 member 2)
- TYR (tyrosinase)
- TYRP1 (tyrosinase related protein 1)
- VSX2 (visual system homeobox 2)
